Cell type: Smooth muscle cell, Undefined
Species: Homo sapiens
Database: CellMarker 2.0
Cell Ontology: CL:0000192
Papers: Comparing supportive properties of poly lactic-co-glycolic acid (PLGA), PLGA/collagen and human amniotic membrane for human urothelial and smooth muscle cells engineering. Urology journal 2014 (PMID 25015608) | A cellular census of human lungs identifies novel cell states in health and in asthma. Nature medicine 2019 (PMID 31209336)
Tissue: Undefined
Condition: normal

Marker genes (4):
- Desmin: experiment (PMID 25015608)
- alpha-smooth muscle actin: experiment (PMID 25015608)
- PDGFRB (platelet derived growth factor receptor beta): experiment (PMID 31209336)
- ACTA2 (actin alpha 2, smooth muscle): experiment (PMID 31209336)
